Regulator: FXR1 (FMR1 autosomal homolog 1)
Species: Homo sapiens
Database: RegNetwork

Targets (11):
- CEP126 (centrosomal protein 126)
- CRMP1 (collapsin response mediator protein 1)
- CYFIP2 (cytoplasmic FMR1 interacting protein 2)
- ERG28 (ergosterol biosynthesis 28 homolog)
- FMR1 (fragile X messenger ribonucleoprotein 1)
- FXR1 (FMR1 autosomal homolog 1)
- FXR2 (FMR1 autosomal homolog 2)
- GBP2 (guanylate binding protein 2)
- LRIF1 (ligand dependent nuclear receptor interacting factor 1)
- LUC7L2 (LUC7 like 2, pre-mRNA splicing factor)
- PRSS23 (serine protease 23)
